Regulation of Organelle Assembly (GO:1902115)
Homo sapiens, Enrichr library GO Biological Process 2026

Set type: genes annotated to a Gene Ontology biological process
Resource: http://www.geneontology.org/

Genes (87):
USP6NL, SDCCAG8, ODAD3, TBC1D10C, TBC1D19, PDCD6IP, STIL, SYNE1, TBC1D17, MTMR3, ATG5, IFT88, TBC1D14, MAPK15, TBC1D9B, CDKL5, IFT20, RABGAP1, PLK2, SPICE1, CYLD, ATM, TBC1D13, PIKFYVE, RAB11A,
WDPCP, RDX, C9orf72, IGF2BP1, EZR, MCIDAS, RAB1B, TSG101, STAM, TBC1D10A, NF2, TBC1D16, MSN, TBC1D2, MTOR, RAB11FIP3, C10orf90, DYNLT2B, ARHGEF9, SYNE2, NPM1, TBC1D8, IFT140, CDKL1, FUZ,
ARF4, RAB11B, SGSM3, TRAPPC12, TBC1D24, HCK, ATG3, RNF4, EVI5, TBC1D5, DCDC2, CPAP, VPS11, TBC1D21, TBC1D22B, INTU, STX18, KIF9, TBC1D15, TBC1D20, CHEK2, TBC1D2B, CEP295NL, TBC1D22A, TBC1D12,
RABEP2, TBC1D10B, UBQLN2, CEP295, CEP76, TBC1D3, DYNC2LI1, ALMS1, ODF2, RAB5A, TBC1D1, SENP6
